# structural constituent of synapse (GO:0098918)

Organism: Homo sapiens
Source: miEAA, GO Annotations indirect mature

microRNAs (46):
hsa-miR-7847-3p, hsa-miR-542-3p, hsa-miR-4446-3p, hsa-miR-4645-3p, hsa-miR-4675, hsa-miR-2355-5p, hsa-miR-4733-5p, hsa-miR-450a-1-3p, hsa-miR-6886-3p, hsa-miR-5001-5p, hsa-miR-3189-3p, hsa-miR-6783-3p, hsa-miR-1587, hsa-miR-330-5p, hsa-miR-222-3p, hsa-miR-4684-3p, hsa-miR-3689d, hsa-miR-6829-5p, hsa-miR-4656, hsa-miR-6880-5p, hsa-miR-6851-5p, hsa-miR-4492, hsa-miR-6086, hsa-miR-335-5p, hsa-miR-1343-3p,
hsa-miR-4709-5p, hsa-miR-584-3p, hsa-miR-762, hsa-miR-665, hsa-miR-938, hsa-miR-4802-3p, hsa-miR-377-5p, hsa-miR-18a-3p, hsa-miR-6134, hsa-miR-6840-3p, hsa-miR-1292-5p, hsa-miR-5190, hsa-miR-8059, hsa-let-7b-5p, hsa-miR-106a-3p, hsa-miR-16-5p, hsa-miR-4741, hsa-miR-3620-5p, hsa-miR-193b-3p, hsa-miR-4498, hsa-miR-4471
